inhibitory synapse (GO:0060077)
Rattus norvegicus, miEAA, GO Annotations indirect mature

microRNAs (2):
- rno-miR-23a-3p
- rno-miR-500-3p
